# ZNF813 (zinc finger protein 813)

Organism: Homo sapiens
Source: DoRothEA, low-confidence levels D and E
Confidence scale: A (highest, curated) to E (lowest, predicted from motifs or co-expression)

Confidence E, positive mode of regulation (154):
MIS18BP1, TRIM24, ASB7, MOB1A, SLC25A46, FASTKD3, FBXO45, HOMEZ, KIAA1143, ZNF761, ZNF225, ATXN7L3B, BPNT1, ZNF180, PIGM, ZNF765, ZNF230, ZNF844, MAT2B, PRMT6, DARS2, GPATCH11, MIOS, SLC30A6, DBR1,
TDP2, ZNF701, KCTD18, ZNF426, VMA12, CNOT8, GTF2E1, GTF3C3, DCLRE1C, ZNF268, VPS33A, PARP4, CSTF1, MRPL45, MON1B, SLC39A9, SLC25A24, ZNF646, SLC67A2, ZNF845, SLU7, MOCS3, LRRC8D, ABRAXAS2, KLHDC10,
MTIF2, NAT1, MRFAP1L1, PIGC, MTF1, SACM1L, ZSWIM1, GCC1, ZBTB39, MAP10, MTNAP1, PALB2, ELMOD2, ZNF287, VCPIP1, ZSCAN29, MRPL44, PDCL, GEMIN6, TTF1, DSTYK, ZNF350, KIF3B, TIGD6, NKAPD1,
POLR1B, DBT, PLPP6, ANKRD49, WDR3, DHTKD1, BROX, UMPS, JRK, ZNF623, CDC23, GLE1, CPSF3, ZNF480, DCAF7, IFT70B, METTL13, ZNF619, CYP20A1, UTP25, MCPH1, LARP7, NCOA5, ZNF28, VPS26C,
ZBTB6, OBI1, ZKSCAN4, SMIM14, FANCF, CEP350, ZNF486, PTCH1, ZBTB14, SMCR8, TIGD2, ZNF253, ZNF200, TMEM184C, CRNKL1, FAM217B, C21orf91, ATMIN, ZNF468, TOPBP1, APC, SCYL3, TGS1, ZBTB24, OARD1,
ZNF816, IPO8, ZFP3, AGGF1, MTERF1, AP5M1, ZNF264, NIF3L1, ZNF45, PGBD4, JKAMP, CARD6, C6orf62, PSEN1, PAFAH2, ERCC4, BRAP, TAF8, TMT1A, COIL, EIF2AK4, SMG8, MIA3, ZBTB3, NFATC3,
ZNF561, BCDIN3D, ZNF557, VIRMA
